Organism: Homo sapiens
Source: Probes & Drugs

Targets (7):
- ALDH1A1 (aldehyde dehydrogenase 1 family member A1): biochemical pActivity 4.95
- CRHBP (corticotropin releasing hormone binding protein): biochemical pActivity 5.14
- CRHR2 (corticotropin releasing hormone receptor 2): biochemical pActivity 5.14
- GAA (alpha glucosidase): biochemical pActivity 4.35
- KMT2A (lysine methyltransferase 2A): biochemical pActivity 4.6
- LMNA (lamin A/C): biochemical pActivity 4.45
- MEN1 (menin 1): biochemical pActivity 4.6

Compound: PD231399
